GO term: 2-acylglycerol-3-phosphate O-acyltransferase activity
Species: Homo sapiens
Database: Gene Ontology annotations
Description: Catalysis of the reaction: 2-acyl-sn-glycerol 3-phosphate + acyl-CoA = L-phosphatidate + CoA.
Identifier: GO:0047144
Parent terms: is a lysophosphatidic acid acyltransferase activity
Aspect: molecular function
Evidence codes: TAS traceable author statement

Genes annotated directly: enables, TAS (9):
- CRLS1 (cardiolipin synthase 1)
- LPCAT1 (lysophosphatidylcholine acyltransferase 1)
- LPCAT2 (lysophosphatidylcholine acyltransferase 2)
- LPCAT3 (lysophosphatidylcholine acyltransferase 3)
- LPCAT4 (lysophosphatidylcholine acyltransferase 4)
- LPGAT1 (lysophosphatidylglycerol acyltransferase 1)
- MBOAT1 (membrane bound glycerophospholipid O-acyltransferase 1)
- MBOAT2 (membrane bound glycerophospholipid O-acyltransferase 2)
- MBOAT7 (membrane bound acylglycerophosphatidylinositol O-acyltransferase MBOAT7)
